Organism: Mus musculus
Source: miEAA, GO Annotations indirect mature

microRNAs (1):
- mmu-miR-122-5p

microRNA set: uroporphyrinogen III metabolic process (GO:0046502)
